giant sensillum of the dorsal radius
Drosophila melanogaster, Alliance of Genome Resources curated wild-type expression

Large, singly-innervated campaniform sensillum on the posterior face of the distal radius of the adult wing. It is a large circular sensillum, with a high profile and a distinct discontinuity between the dome and socket. It is around 9 micrometers in diameter.

Identifier: FBbt:00004083
Synonyms: giant sensillum of radius; giant sensillum of the distal radius; giant sensillum of the radius; GSR; sensillum campaniformium of dorsal radius Sc1
Parent terms: is a campaniform sensillum of dorsal radius; part of distal radius

Genes expressed here (1):
- neur (neuralized): (third instar larval stage, in situ reporter) PMID:8674417
